Organism: Homo sapiens
Source: Gene Ontology annotations
Aspect: molecular function
Evidence codes: IEA electronic annotation; ISS sequence or structural similarity

Genes annotated directly (1):
- NSDHL: enables, ISS; IEA

GO term: 3-beta-hydroxysteroid dehydrogenase (NAD+)/C4-decarboxylase activity
Catalysis of the reaction: a 3-beta-hydroxysteroid-4-alpha-carboxylate + NAD+ = a 3-oxosteroid + CO2 + NADH.
Identifier: GO:0102175
Parent terms: is a 3-beta-hydroxysteroid dehydrogenase [NAD(P)+]/C4-decarboxylase activity
